Organism: Homo sapiens
Source: Harmonizome dataset Pathway Commons Protein-Protein Interactions
Set type: interacting protein
Association: protein-protein associations from low-throughput or high-throughput protein-protein interaction data
Measurement: association by data aggregation

Genes (550):
ABI1, ABR, ACAP2, ACSF2, ADRM1, AGK, AHSA1, ANAPC7, ANKFY1, ANXA6, ANXA9, AP1S1, AP2A1, AP2A2, AP2B1, AP2M1, AP3B1, AP3D1, AP3M1, AP3S1, APP, APPL2, ARAF, ARAP3, ARCN1,
ARF6, ARFGEF1, ARFGEF2, ARFRP1, ARHGAP1, ARHGAP17, ARHGAP18, ARHGAP8, ARHGEF1, ARHGEF10L, ARHGEF2, ARHGEF26, ARL1, ARL15, ARL2, ARL5A, ARL6IP1, ARL8B, ARMC6, ATG3, ATP5MG, ATP6V0C, ATP6V1A, ATP6V1B2, ATP6V1C2,
ATP6V1D, ATP6V1E1, ATP6V1H, ATR, ATXN10, BAIAP2, BAZ1B, BCAP31, BIN1, BLOC1S1, BLOC1S2, BLOC1S4, BNIP1, CAB39, CALM1, CALR, CASK, CCDC47, CDC23, CDC42, CDC42BPB, CDC42BPG, CDC42SE2, CDIPT, CDK1,
CDK11A, CDK2, CDK5, CHEK1, CHMP6, CHP1, CIAO2B, CIB1, CISD2, CKAP5, CLASP2, CLCN7, CLN5, CLPB, CLTA, COG3, COG4, COG5, COPB1, COPB2, COPE, COPG2, COPZ1, CPLX1, CSNK1D,
CSNK2A2, CTSA, CUL4A, CUX1, DCTN2, DDX5, DGKQ, DIAPH1, DNAAF5, DNAJA3, DNAJB6, DNM1L, DOCK1, DOCK5, DOP1B, DPM1, DTNBP1, DUSP3, DYNC1H1, DYNC1I2, DYNC1LI1, DYNC1LI2, DYNLL1, DYNLRB1, ECSIT,
EFTUD2, EGFR, EHD1, EHD4, ELMO3, EPB41L2, EPB41L5, EPHB2, ERBB3, ERBIN, ERGIC1, ERGIC2, ERLIN2, EXOC1, EXOC2, EXOC3, EXOC4, EXOC5, EXOC6, EXOC7, EXOC8, EXPH5, FASTKD2, FERMT1, FGD3,
FGD4, FIG4, FLII, FNBP1L, GADD45GIP1, GALC, GAPVD1, GBA1, GBF1, GCLM, GDI2, GM2A, GNA11, GNAQ, GNL3, GOLGA7, GOLIM4, GOLPH3, GOLPH3L, GOLT1B, GOPC, GOSR1, GOSR2, GPRC5A, GRTP1,
GSK3B, GTPBP1, HAUS1, HAUS3, HAX1, HGS, HIP1, HIP1R, HLA-B, HLTF, HNRNPM, HOOK1, HOOK2, HTT, IDH3B, IGBP1, ILK, IMMT, IPO11, IPO4, IRF9, IST1, ITPK1, JAK1, KHDRBS1,
KIF11, KIF5B, KLC1, KLC2, KLC4, KNTC1, LAMP1, LAMP2, LAMTOR3, LANCL1, LBR, LEMD3, LIN7C, LRBA, LRPPRC, LSG1, LYN, MAD2L1, MAP1S, MAP2K2, MAP2K3, MAP2K4, MAPK1, MAPK13, MAPK14,
MAPK3, MAPK8, MAPKAPK2, MAPRE2, MCM2, MCM5, MMS19, MOB1B, MON2, MOSPD2, MRPS10, MRPS16, MTHFD1L, MTOR, MVB12A, MVP, MYO1A, MYO1C, MYO1D, MYO6, MYOF, NAAA, NAGLU, NAPA, NAPG,
NCAPG, NCAPG2, NCSTN, NDUFA6, NEDD1, NEK6, NEK9, NEU1, NF1, NF2, NIBAN2, NKIRAS2, NME3, NOC2L, NRAS, NSF, NTRK1, NUBP2, NUDC, NUP205, NUP93, OSBP, OSBPL11, OSBPL3, OSBPL8,
OXSR1, PACSIN2, PCTP, PCYOX1, PDCD4, PDCD6IP, PDS5A, PDS5B, PDXDC1, PDZD8, PGAM5, PHLDA2, PICK1, PIK3R1, PIK3R4, PITPNA, PITPNM1, PLA2G4A, PLEK2, PLEKHA1, PLEKHF2, PLIN3, PMF1, POLR1C, PPM1B,
PPP1CA, PPP2R1B, PPP2R2A, PPT1, PRKAA1, PRKAB1, PRKAG1, PRKAR2A, PRKDC, PRPF6, PSAP, PSEN1, PTK2, PTK2B, PTP4A1, PTPN1, PTPN6, PTPN9, QARS, RAB13, RAB18, RAB1A, RAB1B, RAB20, RAB21,
RAB25, RAB2A, RAB35, RAB3GAP2, RAB43, RAB5A, RAB5B, RAB5IF, RAB7A, RAB8A, RAB9A, RABL2A, RAC1, RALA, RALB, RANBP1, RANGAP1, RAP1A, RAP1GDS1, RAP2B, RARS2, RB1, RBX1, REPS1, RFC2,
RFC3, RFXANK, RHEB, RHOA, RHOF, RHOG, RHOT1, RHOT2, RIC8A, RIN1, RINT1, RMND1, ROCK1, RPL38, RPN2, RPS6KA1, RPS6KA3, RPS6KA4, RPS6KA5, RRAS, RRAS2, RSU1, RUFY1, RUNX1-IT1, SAAL1,
SACM1L, SAMHD1, SCAMP1, SCAMP2, SCAMP3, SCAMP4, SCARB2, SCFD2, SCYL1, SDF4, SEC22B, SEC31A, SEC61A1, SEC61B, SEC61G, SEC63, SEL1L, SELENBP1, SEPTIN10, SEPTIN11, SEPTIN2, SEPTIN7, SEPTIN8, SEPTIN9, SFT2D2,
SFXN1, SGK3, SH2D3A, SH3BP1, SH3GL2, SH3GLB1, SH3GLB2, SHD, SIGMAR1, SKP1, SLC25A12, SLC30A9, SLC3A2, SMAD2, SMAD4, SMAP1, SMC1A, SMC3, SMC4, SNAP23, SNAP29, SNAPIN, SNF8, SNRPF, SNTB2,
SNX1, SNX12, SNX13, SNX14, SNX15, SNX17, SNX2, SNX27, SNX3, SNX4, SNX5, SNX6, SNX7, SNX8, SNX9, SPC25, SRPRB, SSR3, SSR4, STAM, STARD7, STAT1, STAT3, STAT5A, STAT5B,
STAT6, STEAP3, STK38, STK39, STOML2, STX12, STX17, STX18, STX3, STX4, STX5, STX7, STXBP2, STXBP3, SYK, SYNJ2BP, TAGLN2, TAOK1, TAOK3, TAP1, TAP2, TBC1D1, TBC1D10B, TBC1D15, TBC1D17,
TBC1D4, TBC1D9B, TELO2, TFB2M, TGFBRAP1, TJP2, TLN1, TM9SF1, TMED1, TMEM11, TMEM33, TNFAIP8, TNK1, TNPO3, TOMM22, TRAPPC3, TRAPPC4, TRAPPC5, TRIM28, TRIO, TSC1, TSG101, TTC19, TTC27, TTI1,
TUBGCP2, TUBGCP4, TXLNA, UFL1, UNC45A, UNC93B1, URGCP, USE1, USO1, USP9X, VAC14, VAMP3, VAMP7, VAPA, VAPB, VASP, VPS11, VPS16, VPS18, VPS25, VPS26A, VPS28, VPS29, VPS33A, VPS33B,
VPS35, VPS36, VPS37B, VPS39, VPS45, VPS51, VPS52, VRK1, VTA1, WASH2P, WASHC4, WASHC5, WDFY1, WDFY3, WLS, WWC3, XPO4, XPO5, XPO7, XPOT, YIF1A, YKT6, ZFPL1, ZW10, ZWILCH

Set: PHLDA3
pleckstrin homology-like domain, family A, member 3.  (NCBI Entrez Gene Database, 23612)
Link: http://www.ncbi.nlm.nih.gov/gene/23612
